Gene set: endosome lumen
Species: Homo sapiens
Database: Harmonizome dataset GO Cellular Component Annotations
Description: The volume enclosed by the membrane of an endosome. (Gene Ontology, GO_0031904)
Link: http://amigo.geneontology.org/amigo/term/GO:0031904
Set type: cellular component
Association: gene-cellular component associations from curated gene annotations
Measurement: association by literature curation

Genes (14):
- RAB38 (RAB38, member RAS oncogene family)
- CTSS (cathepsin S)
- CTSL (cathepsin L)
- CD63 (CD63 molecule)
- CTSB (cathepsin B)
- LNPEP (leucyl and cystinyl aminopeptidase)
- APOB (apolipoprotein B)
- B2M (beta-2-microglobulin)
- RAB32 (RAB32, member RAS oncogene family)
- PRLR (prolactin receptor)
- JAK2 (Janus kinase 2)
- INS (insulin)
- CTSK (cathepsin K)
- PRF1 (perforin 1)
